Organism: Homo sapiens
Source: CellMarker 2.0
Tissue: Brain
Condition: Pediatric ependymoma

Marker genes (1):
- JUNB (JunB proto-oncogene, AP-1 transcription factor subunit): experiment (PMID 32663469)

Cell type: Spinal-progenitor-like cell, Brain, Pediatric ependymoma
Papers: Single-Cell RNA-Seq Reveals Cellular Hierarchies and Impaired Developmental Trajectories in Pediatric Ependymoma. Cancer cell 2020 (PMID 32663469)
